Organism: Caenorhabditis elegans
Source: Alliance of Genome Resources disease annotations
Evidence codes: IEA electronic annotation

Associated genes (2):
- pssy-1 (Phosphatidylserine synthase): implicated via orthology, IEA based on PTDSS1 (Hsa)
- pssy-2 (Phosphatidylserine synthase): implicated via orthology, IEA based on PTDSS1 (Hsa)

Disease: Lenz-Majewski hyperostotic dwarfism
A syndrome characterized by intellectual disability, sclerosing bone dysplasia, distinct craniofacial, dental, cutaneous and distal-limb anomalies that has material basis in heterozygous mutation in the PTDSS1 gene on chromosome 8q22.1.
Identifier: DOID:0111507
Synonyms: delayed closure of fontanel, proximal symphalangism, prominent cutaneous veins,mental retardation, and progressive skeletal sclerosis; Lenz-Majewski hyperostosis syndrome; Lenz-Majewski syndrome; LMHD; multiple congenital anomalies, mental retardation, and progressive skeletal sclerosis; PTDSS1-RELATED CONDITION
Parent terms: is a autosomal dominant disease; is a bone development disease; is a intellectual disability; is a syndrome; is a Multiple Abnormalities
